# mast cell granule

Organism: Macaca mulatta
Source: Gene Ontology annotations
Aspect: cellular component
Evidence codes: IBA biological aspect of ancestor; IEA electronic annotation

Coarse, bluish-black staining cytoplasmic granules, bounded by a plasma membrane and found in mast cells and basophils. Contents include histamine, heparin, chondroitin sulfates, chymase and tryptase.

Genes annotated directly (3):
- CXCR2 (C-X-C motif chemokine receptor 2): located in, IEA
- SRGN (serglycin): is active in, IBA | located in, IEA
- CLNK (cytokine dependent hematopoietic cell linker): located in, IEA

Identifier: GO:0042629
Parent terms: is a lysosome
